myoclonic dystonia 34
Homo sapiens, Alliance of Genome Resources disease annotations

A dystonia characterized by childhood-onset dystonia primarily involving the hands and neck, with a fast tremor with superimposed myoclonus that has material basis in heterozygous mutation in the KCNN2 gene on chromosome 5q22.

Identifier: DOID:0060957
Synonyms: DYT34
Parent terms: is a autosomal dominant disease; is a myoclonic dystonia
Evidence codes: IAGP association of genotype and phenotype

Associated genes (1):
- KCNN2 (potassium calcium-activated channel subfamily N member 2): implicated, IAGP
